Relations of Homo sapiens PRPF18 in curated interaction databases, through Pathway Commons

PRPF18 interacts with AGR2 (IntAct) [PMID 32296183]; AGTRAP (IntAct/BioGRID) [PMID 32296183]; AMOTL2 (IntAct/BioGRID) [PMID 32296183]; AP2M1 (IntAct/BioGRID) [PMID 32296183]; ARGLU1 (IntAct) [PMID 30698747]; ASCC2 (IntAct/BioGRID) [PMID 32296183]; BEGAIN (IntAct/BioGRID) [PMID 32296183]; BICD2 (IntAct/BioGRID) [PMID 32296183]; BLZF1 (IntAct/BioGRID) [PMID 32296183]; CADPS (BioGRID) [PMID 32296183]; CALCOCO2 (IntAct/BioGRID) [PMID 32296183]; CARD10 (IntAct/BioGRID) [PMID 32296183]; CARD9 (IntAct/BioGRID) [PMID 32296183]; CBY2 (IntAct/BioGRID) [PMID 32296183]; CCDC102B (IntAct/BioGRID) [PMID 32296183]; CCDC136 (BioGRID) [PMID 32296183]; CCDC150 (IntAct/BioGRID) [PMID 32296183]; CCDC57 (IntAct/BioGRID) [PMID 32296183]; CCNC (IntAct/BioGRID) [PMID 32296183]; CDR2 (IntAct/BioGRID) [PMID 32296183]; CEP70 (IntAct/BioGRID) [PMID 32296183]; CSRNP1 (IntAct/BioGRID) [PMID 32296183]; DDA1 (BioGRID) [PMID 37689310]; DDIT4L (IntAct) [PMID 32296183]; DDX39A (BioGRID) [PMID 32393512].
PRPF18 interacts with DVL3 (IntAct/BioGRID) [PMID 32296183]; EFHC2 (IntAct/BioGRID) [PMID 32296183]; EVI5L (IntAct/BioGRID) [PMID 32296183]; FANCG (IntAct) [PMID 32296183]; FERMT3 (IntAct/BioGRID) [PMID 32296183]; FSD2 (IntAct/BioGRID) [PMID 32296183]; FXR1 (IntAct) [PMID 32296183]; FZR1 (BioGRID) [PMID 33306668]; GAS8 (IntAct/BioGRID) [PMID 32296183]; GCC1 (IntAct/BioGRID) [PMID 32296183]; GMCL1 (IntAct) [PMID 32296183]; GOLGA2 (IntAct/BioGRID) [PMID 32296183]; GOLGA6L9 (IntAct/BioGRID) [PMID 32296183]; GPBP1 (IntAct/BioGRID) [PMID 32296183]; GRIPAP1 (IntAct/BioGRID) [PMID 32296183]; GTF2B (BioGRID) [PMID 26344197]; HMBOX1 (IntAct/BioGRID) [PMID 32296183]; HNF4A (BIND) [PMID 14988562]; HOMEZ (BioGRID) [PMID 32296183]; HOOK2 (IntAct/BioGRID) [PMID 32296183]; HSF2BP (IntAct/BioGRID) [PMID 32296183]; IKBKG (IntAct/BioGRID) [PMID 32296183]; IKZF1 (IntAct/BioGRID) [PMID 32296183]; IKZF3 (IntAct) [PMID 32296183]; IQCJ-SCHIP1 (BioGRID) [PMID 32296183].
PRPF18 interacts with KANK2 (IntAct/BioGRID) [PMID 32296183]; KCTD7 (IntAct/BioGRID) [PMID 32296183]; KIFC3 (IntAct/BioGRID) [PMID 32296183]; KRT31 (IntAct/BioGRID) [PMID 32296183]; KRT34 (IntAct/BioGRID) [PMID 32296183]; KRT35 (IntAct/BioGRID) [PMID 32296183]; KRT39 (IntAct/BioGRID) [PMID 32296183]; KRT40 (IntAct/BioGRID) [PMID 32296183]; LDOC1 (IntAct/BioGRID) [PMID 32296183]; LSM4 (BioGRID) [PMID 22939629]; LZTS1 (IntAct/BioGRID) [PMID 32296183]; LZTS2 (IntAct/BioGRID) [PMID 32296183]; MCC (IntAct/BioGRID) [PMID 32296183]; MDFI (IntAct/BioGRID) [PMID 32296183]; MEOX2 (BioGRID) [PMID 32296183]; MTUS2 (IntAct/BioGRID) [PMID 32296183]; NACC1 (IntAct/BioGRID) [PMID 32296183]; NECAB2 (IntAct/BioGRID) [PMID 32296183]; NINL (BioGRID) [PMID 32296183]; NUTM1 (BioGRID) [PMID 32296183]; NUTM2F (BioGRID) [PMID 32296183]; OSBPL3 (IntAct/BioGRID) [PMID 32296183]; PDE9A (IntAct/BioGRID) [PMID 32296183]; PFDN5 (IntAct/BioGRID) [PMID 32296183]; PIBF1 (BioGRID) [PMID 32296183].
PRPF18 interacts with PICK1 (IntAct/BioGRID) [PMID 32296183]; PLEKHG4 (IntAct/BioGRID) [PMID 32296183]; PML (BioGRID) [PMID 34795231]; PNMA1 (IntAct/BioGRID) [PMID 32296183]; PPIH (IntAct/BioGRID/HPRD) [PMID 11823439, 32296183]; PRKAR1B (IntAct/BioGRID) [PMID 32296183]; RBBP5 (BioGRID) [PMID 37689310]; RHOU (BioGRID) [PMID 26598620]; RINT1 (IntAct/BioGRID) [PMID 32296183]; SCHIP1 (IntAct/BioGRID) [PMID 32296183]; SERTAD1 (IntAct) [PMID 32296183]; SNRNP40 (BioGRID) [PMID 37689310]; SPRED1 (IntAct/BioGRID) [PMID 32296183]; STX11 (IntAct/BioGRID) [PMID 32296183]; TAF1 (BIND) [PMID 12808131]; TOPBP1 (BioGRID) [PMID 35831314]; TRAF2 (IntAct/BioGRID) [PMID 32296183]; TRIM23 (IntAct/BioGRID) [PMID 32296183]; TRIM27 (IntAct/BioGRID) [PMID 32296183]; TRIM54 (IntAct/BioGRID) [PMID 32296183]; TSNAX (IntAct/BioGRID) [PMID 32296183]; TSNAXIP1 (IntAct/BioGRID) [PMID 32296183]; TTC23 (IntAct) [PMID 32296183]; TXNDC11 (IntAct) [PMID 32296183]; UBXN11 (IntAct/BioGRID) [PMID 32296183].
PRPF18 interacts with YWHAZ (IntAct/BioGRID) [PMID 26496610]; ZNF526 (IntAct/BioGRID) [PMID 32296183]; ZNF639 (IntAct/BioGRID) [PMID 32296183]; ZRANB1 (IntAct/BioGRID) [PMID 32296183, 35944360].
PRPF18 is in a complex with ACIN1 (CORUM) [PMID 12226669]; ALYREF (CORUM) [PMID 12226669]; AQR (CORUM) [PMID 12226669]; BCAS2 (CORUM) [PMID 12226669]; BUD13 (CORUM) [PMID 12226669]; BUD31 (CORUM) [PMID 12226669]; CACTIN (CORUM) [PMID 12226669]; CD2BP2 (CORUM) [PMID 12226669]; CDC40 (CORUM) [PMID 12226669]; CDC5L (CORUM) [PMID 12226669]; CDK12 (CORUM) [PMID 12226669]; CFAP20 (CORUM) [PMID 12226669]; CIRBP (CORUM) [PMID 12226669]; CPSF6 (CORUM) [PMID 12226669]; CRNKL1 (CORUM) [PMID 12226669]; CTNNBL1 (CORUM) [PMID 12226669]; CWC15 (CORUM) [PMID 12226669]; CWC22 (CORUM) [PMID 12226669]; DDX17 (CORUM) [PMID 12226669]; DDX23 (CORUM) [PMID 12226669]; DDX39B (CORUM) [PMID 12226669]; DDX3X (CORUM) [PMID 12226669]; DDX41 (CORUM) [PMID 12226669]; DDX46 (CORUM) [PMID 12226669]; DDX5 (CORUM) [PMID 12226669].
PRPF18 is in a complex with DHX15 (CORUM) [PMID 12226669]; DHX16 (CORUM) [PMID 12226669]; DHX38 (CORUM) [PMID 12226669]; DHX8 (CORUM) [PMID 12226669]; DHX9 (CORUM) [PMID 12226669]; DNAJC8 (CORUM) [PMID 12226669]; EFTUD2 (CORUM) [PMID 12226669]; EIF4A3 (CORUM) [PMID 12226669]; ESS2 (CORUM) [PMID 12226669]; HTATSF1 (CORUM) [PMID 12226669]; IGF2BP3 (CORUM) [PMID 12226669]; IK (CORUM) [PMID 12226669]; ISY1 (CORUM) [PMID 12226669]; LSM2 (CORUM) [PMID 12226669]; LSM3 (CORUM) [PMID 12226669]; LSM4 (CORUM) [PMID 12226669]; LSM6 (CORUM) [PMID 12226669]; LSM7 (CORUM) [PMID 12226669]; LUC7L3 (CORUM) [PMID 12226669]; MAGOH (CORUM) [PMID 12226669]; MFAP1 (CORUM) [PMID 12226669]; MOV10 (CORUM) [PMID 12226669]; MTREX (CORUM) [PMID 12226669]; NCBP1 (CORUM) [PMID 12226669]; NCBP2 (CORUM) [PMID 12226669].
PRPF18 is in a complex with NUDT21 (CORUM) [PMID 12226669]; PABPC1 (CORUM) [PMID 12226669]; PAXBP1 (CORUM) [PMID 12226669]; PLRG1 (CORUM) [PMID 12226669]; PPIE (CORUM) [PMID 12226669]; PPIH (CORUM) [PMID 12226669]; PPIL1 (CORUM) [PMID 12226669]; PPIL2 (CORUM) [PMID 12226669]; PPIL3 (CORUM) [PMID 12226669]; PPM1G (CORUM) [PMID 12226669]; PPWD1 (CORUM) [PMID 12226669]; PRP4K (CORUM) [PMID 12226669]; PRPF19 (CORUM) [PMID 12226669]; PRPF3 (CORUM) [PMID 12226669]; PRPF31 (CORUM) [PMID 12226669]; PRPF4 (CORUM) [PMID 12226669]; PRPF40A (CORUM) [PMID 12226669]; PRPF6 (CORUM) [PMID 12226669]; PRPF8 (CORUM) [PMID 12226669]; PUF60 (CORUM) [PMID 12226669]; RBM15 (CORUM) [PMID 12226669]; RBM17 (CORUM) [PMID 12226669]; RBM22 (CORUM) [PMID 12226669]; RBM25 (CORUM) [PMID 12226669]; RBM39 (CORUM) [PMID 12226669].
PRPF18 is in a complex with RBM8A (CORUM) [PMID 12226669]; RNPS1 (CORUM) [PMID 12226669]; SART1 (CORUM) [PMID 12226669]; SF1 (CORUM) [PMID 12226669]; SF3A1 (CORUM) [PMID 12226669]; SF3A2 (CORUM) [PMID 12226669]; SF3A3 (CORUM) [PMID 12226669]; SF3B1 (CORUM) [PMID 12226669]; SF3B2 (CORUM) [PMID 12226669]; SF3B3 (CORUM) [PMID 12226669]; SF3B4 (CORUM) [PMID 12226669]; SF3B6 (CORUM) [PMID 12226669]; SLU7 (CORUM) [PMID 12226669]; SMNDC1 (CORUM) [PMID 12226669]; SMU1 (CORUM) [PMID 12226669]; SNRNP200 (CORUM) [PMID 12226669]; SNRNP27 (CORUM) [PMID 12226669]; SNRNP40 (CORUM) [PMID 12226669]; SNRNP70 (CORUM) [PMID 12226669]; SNRPA (CORUM) [PMID 12226669]; SNRPA1 (CORUM) [PMID 12226669]; SNRPB (CORUM) [PMID 12226669]; SNRPB2 (CORUM) [PMID 12226669]; SNRPC (CORUM) [PMID 12226669]; SNRPD1 (CORUM) [PMID 12226669].
PRPF18 is in a complex with SNRPD2 (CORUM) [PMID 12226669]; SNRPD3 (CORUM) [PMID 12226669]; SNRPE (CORUM) [PMID 12226669]; SNRPF (CORUM) [PMID 12226669]; SNRPG (CORUM) [PMID 12226669]; SNU13 (CORUM) [PMID 12226669]; SNW1 (CORUM) [PMID 12226669]; SPEN (CORUM) [PMID 12226669]; SRRM1 (CORUM) [PMID 12226669]; SRRM2 (CORUM) [PMID 12226669]; SRRT (CORUM) [PMID 12226669]; SRSF1 (CORUM) [PMID 12226669]; SRSF11 (CORUM) [PMID 12226669]; SRSF2 (CORUM) [PMID 12226669]; SRSF3 (CORUM) [PMID 12226669]; SRSF4 (CORUM) [PMID 12226669]; SRSF5 (CORUM) [PMID 12226669]; SRSF6 (CORUM) [PMID 12226669]; SRSF7 (CORUM) [PMID 12226669]; SRSF9 (CORUM) [PMID 12226669]; SYF2 (CORUM) [PMID 12226669]; TCERG1 (CORUM) [PMID 12226669]; TFIP11 (CORUM) [PMID 12226669]; THOC1 (CORUM) [PMID 12226669]; THOC2 (CORUM) [PMID 12226669].
PRPF18 is in a complex with THOC3 (CORUM) [PMID 12226669]; THOC5 (CORUM) [PMID 12226669]; THOC6 (CORUM) [PMID 12226669]; THOC7 (CORUM) [PMID 12226669]; TRA2B (CORUM) [PMID 12226669]; TRIR (CORUM) [PMID 12226669]; TXNL4A (CORUM) [PMID 12226669]; U2AF1 (CORUM) [PMID 12226669]; U2AF2 (CORUM) [PMID 12226669]; U2SURP (CORUM) [PMID 12226669]; USP39 (CORUM) [PMID 12226669]; VIRMA (CORUM) [PMID 12226669]; WBP11 (CORUM) [PMID 12226669]; WTAP (CORUM) [PMID 12226669]; XAB2 (CORUM) [PMID 12226669]; ZNF207 (CORUM) [PMID 12226669].